Set: axonal spheroids
Species: Mus musculus (genes given as human orthologs)
Database: Harmonizome dataset MPO Gene-Phenotype Associations
Description: focal 10-50 micron diameter swellings of axons, which are sometimes, but not always, terminal endbulbs, and are filled with disorganized neurofilaments, tubules, organelles or multi-lamellar inclusions (Mammalian Phenotype Ontology, MP_0010047)
Link: http://www.informatics.jax.org/searches/Phat.cgi?id=MP:0010047
Set type: phenotype
Association: gene-phenotype associations from phenotyping studies of knockout mice
Measurement: association by various assays depending on phenotype

Genes (7):
NDUFS4, PLP1, GALC, PLA2G6, DOCK3, PSAP, EPG5
